Organism: Candida dubliniensis CD36
Source: Gene Ontology annotations
Aspect: molecular function
Evidence codes: IEA electronic annotation

Genes annotated directly: enables, IEA (5):
- MSU1 (Msu1p)
- IRE1 (bifunctional endoribonuclease/protein kinase)
- SSD1 (mRNA-binding translational repressor)
- KEM1 (chromatin-binding exonuclease)
- CD36_11570 (exosome catalytic subunit)

Further genes annotated to more specific terms (15):
POP2, CCR4, CD36_25730, RNY11, CD36_73050, CDL1, RRP6, CD36_50310, RNH1, CD36_06370, RBT7, CD36_82740, MRPL3, CD36_53930, CD36_11790

GO term: RNA nuclease activity
Catalysis of the cleavage of phosphodiester bonds in chains of RNA.
Identifier: GO:0004540
Synonyms: ribonuclease activity
Parent terms: is a nuclease activity; is a catalytic activity, acting on RNA
Child terms with annotated genes: RNA endonuclease activity (11); RNA exonuclease activity (6); double-stranded RNA-specific ribonuclease activity (5)
